Organism: Rattus norvegicus
Source: Gene Ontology annotations
Aspect: molecular function
Evidence codes: IBA biological aspect of ancestor; IDA direct assay; IEA electronic annotation; ISO sequence orthology; ISS sequence or structural similarity

Genes annotated directly (4):
- Egr1 (early growth response 1): enables, IDA PMID:21451041
- Gtf2a1 (general transcription factor 2A subunit 1): enables, IBA; ISO
- Gtf2a1l (general transcription factor 2A subunit 1 like): enables, IBA
- Gtf2b (general transcription factor IIB): enables, ISS; IBA; IEA; ISO

Genes annotated directly: enables, ISO (17):
H3f3a Ar Pparg Tbpl1 H2az1 Rest Stat4 Hdac1 H3f3l1 Rela H3f3b Tbp Stat1 Pax6 Pou2f1 Hmga1 Taf1

Genes annotated directly: enables, IEA; ISO (6):
Ezh2 Cebpb Ruvbl2 Gbx2 Fos Rfx7

GO term: RNA polymerase II core promoter sequence-specific DNA binding
Binding to a DNA sequence that is part of the core promoter of a RNA polymerase II-transcribed gene.
Identifier: GO:0000979
Parent terms: is a RNA polymerase II transcription regulatory region sequence-specific DNA binding; is a core promoter sequence-specific DNA binding
